# H1L.ap

Organism: Caenorhabditis elegans
Source: Alliance of Genome Resources curated wild-type expression

post-embryonic cell of pedigree H1L.ap

Genes expressed here (1):
- lon-3 (Cuticle collagen lon-3): (Nematoda Life Stage, in situ reporter) PMID:12019225

Identifier: WBbt:0007147
Parent terms: is a post-embryonic cell
